tRNA modification
Xenopus laevis, Gene Ontology annotations

The covalent alteration of one or more nucleotides within a tRNA molecule to produce a tRNA molecule with a sequence that differs from that coded genetically.

Identifier: GO:0006400
Parent terms: is a tRNA processing; is a RNA modification
Child terms with annotated genes: tRNA wobble base modification (13); tRNA dihydrouridine synthesis (5); tRNA threonylcarbamoyladenosine modification (2); charged-tRNA amino acid modification (2); tRNA methylation (12); tRNA pseudouridine synthesis (3); tRNA thio-modification (4); tRNA methylthiolation (1); tRNA acetylation (1); mitochondrial tRNA modification (2); regulation of translational initiation by tRNA modification (1)
Aspect: biological process
Evidence codes: IEA electronic annotation; ISS sequence or structural similarity

Genes annotated directly (4):
- dtwd1.L (DTW domain containing 1 L homeolog): acts upstream of or within, ISS; IEA
- mettl1.L (methyltransferase 1, tRNA methylguanosine L homeolog): acts upstream of or within, IEA; ISS
- qtman.S (queuosine-tRNA mannosyltransferase S homeolog): acts upstream of or within, ISS
- wdr4.S (WD repeat domain 4 S homeolog): acts upstream of or within, ISS

Genes annotated directly: acts upstream of or within, IEA (15):
- cdk5rap1.L (CDK5 regulatory subunit associated protein 1 L homeolog)
- kiaa1456l.L (kiaa1456 like L homeolog)
- trmt9b.S (tRNA methyltransferase 9B (putative) S homeolog)
- thumpd1.S (THUMP domain containing 1 S homeolog)
- tyw2.L (tRNA wybutosine-synthesizing protein 2 L homeolog)
- dtwd2.L (DTW domain containing 2 L homeolog)
- thumpd1.L (THUMP domain containing 1 L homeolog)
- qtrt2.L (queuine tRNA-ribosyltransferase accessory subunit 2 L homeolog)
- kti12.L (KTI12 chromatin associated homolog L homeolog)
- gtpbp3.S (GTP binding protein 3, mitochondrial S homeolog)
- trmt9b.L (tRNA methyltransferase 9B (putative) L homeolog)
- thg1l.L (tRNA-histidine guanylyltransferase 1-like L homeolog)
- trit1.L (tRNA isopentenyltransferase 1 L homeolog)
- qtrt1.S (queuine tRNA-ribosyltransferase 1 S homeolog)
- cdkal1.S (CDK5 regulatory subunit associated protein 1-like 1 S homeolog)

Further genes annotated to more specific terms (34):
- osgepl1.L (O-sialoglycoprotein endopeptidase-like 1 L homeolog)
- elp3.L (elongator acetyltransferase complex subunit 3 L homeolog)
- dus1l.S (dihydrouridine synthase 1-like S homeolog)
- trmt13.L (tRNA methyltransferase 13 homolog (S. cerevisiae) L homeolog)
- ctu1.L (cytosolic thiouridylase subunit 1 L homeolog)
- pus10.S (pseudouridine synthase 10 S homeolog)
- elp6.L (elongator acetyltransferase complex subunit 6 L homeolog)
- osgep.L (O-sialoglycoprotein endopeptidase L homeolog)
- adat2.L (adenosine deaminase, tRNA-specific 2 L homeolog)
- trmt6.L (tRNA methyltransferase 6 L homeolog)
- dus4l.L (dihydrouridine synthase 4-like L homeolog)
- nsun2.S (NOP2/Sun RNA methyltransferase 2 S homeolog)
- alkbh8.S (alkB homolog 8, tRNA methyltransferase S homeolog)
- trmt6.S (tRNA methyltransferase 6 S homeolog)
- urm1.S (ubiquitin related modifier 1 S homeolog)
- elp4.S (elongator acetyltransferase complex subunit 4 S homeolog)
- trmt61a.L (tRNA methyltransferase 61A L homeolog)
- mtfmt.L (mitochondrial methionyl-tRNA formyltransferase L homeolog)
- dus3l.L (dihydrouridine synthase 3-like L homeolog)
- pus1.S (pseudouridylate synthase 1 S homeolog)
- mocs3.L (molybdenum cofactor synthesis 3 L homeolog)
- pusl1.L (pseudouridine synthase like 1 L homeolog)
- sepsecs.L (Sep (O-phosphoserine) tRNA:Sec (selenocysteine) tRNA synthase L homeolog)
- trmt5.L (tRNA methyltransferase 5 L homeolog)
- mettl6.L (methyltransferase 6, tRNA N3-cytidine L homeolog)
- dus2.L (dihydrouridine synthase 2 L homeolog)
- trmt61b.L (tRNA methyltransferase 61B L homeolog)
- elp2.S (elongator acetyltransferase complex subunit 2 S homeolog)
- alkbh1.L (alkB homolog 1, histone H2A dioxygenase L homeolog)
- ctu2.L (cytosolic thiouridylase subunit 2 L homeolog)
- elp1.S (elongator acetyltransferase complex subunit 1S homeolog)
- dus1l.L (dihydrouridine synthase 1-like L homeolog)
- nat10.L (N-acetyltransferase 10 (GCN5-related) L homeolog)
- mettl6.S (methyltransferase 6, tRNA N3-cytidine S homeolog)
